Organism: Xenopus laevis
Source: Gene Ontology annotations
Aspect: molecular function
Evidence codes: IEA electronic annotation

Genes annotated directly: enables, IEA (4):
stt3b.L, stt3a.L, stt3b.S, stt3a.S

GO term: oligosaccharyl transferase activity
Catalysis of the transfer of a oligosaccharyl group to an acceptor molecule, typically another carbohydrate or a lipid.
Identifier: GO:0004576
Synonyms: oligosaccharide transferase activity
Parent terms: is a hexosyltransferase activity
Child terms with annotated genes: dolichyl-diphosphooligosaccharide-protein glycotransferase activity (4)
